Neutrophil, Pancreas, Pancreatic Ductal Adenocarcinoma
Homo sapiens, CellMarker 2.0

Cell Ontology: CL:0000775
Papers: Identification, Validation, and Utilization of Immune Cells in Pancreatic Ductal Adenocarcinoma Based on Marker Genes. Frontiers in immunology 2021 (PMID 33986743)
Tissue: Pancreas
Condition: Pancreatic Ductal Adenocarcinoma

Marker genes (2):
- CSF3R (colony stimulating factor 3 receptor): experiment (PMID 33986743)
- FCGR3A (Fc gamma receptor IIIa): experiment (PMID 33986743)
